GO term: alphav-beta3 integrin-IGF-1-IGF1R complex
Species: Rattus norvegicus
Database: Gene Ontology annotations
Description: A protein complex that consists of an alphav-beta3 integrin complex bound to insulin-like growth factor-1 (IGF-1) and type I insulin-like growth factor receptor (IGF1R). IGF1R is a heterotetramer that consists of two alpha-subunits and two beta-subunits.
Identifier: GO:0035867
Parent terms: is a plasma membrane protein complex
Aspect: cellular component
Evidence codes: IEA electronic annotation; ISO sequence orthology; ISS sequence or structural similarity

Genes annotated directly (4):
- Igf1 (insulin-like growth factor 1): part of, ISS; ISO
- Igf1r (insulin-like growth factor 1 receptor): part of, ISO
- Itgav (integrin subunit alpha V): part of, IEA; ISO
- Itgb3 (integrin subunit beta 3): part of, IEA; ISO
